Kinase: CDC7 (cell division cycle 7)
Species: Homo sapiens
Database: KEA3, prePPI library
Content: binding partners predicted by PrePPI

Interacting proteins (580):
CENPO, ILF3, CALR, GAB2, DBF4B, MATK, APBB1, RAD54B, RARA, ROCK2, PROX1, BRIP1, STK4, CDK7, YWHAQ, PARP2, RBBP7, MTOR, OXSR1, CABLES2, POLE3, E2F3, MCM10, CIT, MCMBP,
PRKCQ, CCNT2, BLM, MAPK1, POLE, YWHAB, PRKCZ, CHAF1B, TRIP13, MCM2, TAF2, SUMO2, CIP2A, PLK4, PRIM1, SUZ12, HSP90AA1, RPA2, ILKAP, PEBP1, SMARCA4, HTATSF1, RAN, SPC25, JAK2,
HDAC4, CAB39, TUBB2B, SGO2, CCNY, RACGAP1, CCNB1, ORC4, MAP3K11, CDKN1A, NCK1, PDS5B, MNAT1, TCF3, CSNK2A2, PLK1, ASPM, BTG3, PRKACA, ERCC6L, NPM1, RUVBL1, NEK9, EIF4EBP1, CDK4,
RPS6KB1, MARK3, PAFAH1B1, WEE1, SKP2, WRN, ERBB4, PTPRC, GTSE1, CSNK2B, HERC2, CD2AP, STK3, NUSAP1, CTNNB1, PES1, CDC37, MDM2, L3MBTL1, ORC2, KDR, STAT5B, CDC20, TOB1, PML,
INTS13, MAP3K20, ORC3, YWHAH, SKA2, ERBB3, MAPK6, PRKAA1, RAD21, ATR, NEK4, ZW10, LATS2, OIP5, CUL4A, KIF2A, SRC, TRAF6, TGFBR1, CDC7, PBK, TSSK3, LIG1, CSNK2A3, RAD23B,
PRKDC, ADAM17, PTK2B, VRK1, SFN, SNRPD1, MCM7, CDCA7L, RFC2, MTBP, INTS2, BIRC5, DTL, CUL3, NEK2, CCNK, ANLN, ECT2, BMPR1A, MCM4, ORC5, CHUK, MYC, NEK6, MAP2K6,
LCK, SACK1D, CDCA2, CDK1, CYP1A1, HDAC1, PSRC1, DSN1, BRCA2, RAD50, UHMK1, UHRF2, JAK1, CDKN1B, SRSF10, CDC25C, TK1, FBXW7, DAXX, RAD1, SMAD6, CENPA, PPP3CA, PCNA, PAXIP1,
SMC2, CHTF18, FEN1, BORA, FANCI, PRR11, FYN, APC, DKC1, MCM6, BCL2, FOXM1, NEK1, AHCTF1, INHBA, ACVR1B, CAMK2B, PDCD6IP, GAS1, TPR, VCAM1, POLE2, CDCA8, NCAPG, SMC4,
TFAP4, DNA2, MAD2L1, E2F6, PIN1, SHC1, MND1, BUB1B, BOP1, CENPF, YWHAE, PRP4K, LIMK1, WDR5, CUL1, RBBP4, NUF2, RB1, RPS6KA1, PRMT5, BAZ1B, SGO1, MASTL, POLA1, ADRB2,
TIPIN, IBTK, ORC1, CDC6, RAD17, HSP90AB1, DBF4, GINS2, POLH, CILK1, LRR1, RCC1, YES1, MSH2, ESPL1, SUV39H2, FANCD2, PPP6C, CCNF, KIF20B, UHRF1, KIF18A, CHAF1A, LSM10, DYRK1A,
APBB2, PHIP, KHDRBS1, GINS1, NOTCH1, NCAPD3, FBXO5, RAD54L, IKBKB, SMC1A, TICRR, CDC14A, YWHAG, CDK10, POLA2, RHOU, RPL17, LSM11, E2F4, NCK2, SIN3A, COPS5, INCENP, ACVR1, KIFC1,
HMMR, CAD, RUVBL2, RFC4, PASK, RECQL, PSMC3IP, MCM3, GAS2L3, WDHD1, CDKN2A, MDC1, GFI1, SPAG5, CCNG2, KPNA2, CDC27, STMN1, MRE11, DIAPH1, TAF1, MAP4K1, DUT, PPP1CB, GMNN,
RAD18, CABLES1, PRKCI, RPA1, CKAP5, NDUFA9, BRAF, ATM, HDAC3, CCND2, CSE1L, CDCA3, MAP3K7, UBE2C, NDC80, ITK, STAT1, DLX6, MKI67, DCUN1D3, NCAPD2, SKA1, SMAD3, HAUS8, TRIB3,
CDK16, BARD1, HMGB2, CCNT1, POLQ, HNRNPM, H2AX, VCP, DNMT1, HNRNPR, LRRCC1, CKS1B, KIN, DNAJC2, APP, UBE2L3, PDS5A, CSNK1A1, FGFR4, RFC1, NEIL3, RNASEH2A, TOP2A, CENPH, TERF2,
CKS2, TIMELESS, HSPD1, KIF23, PHKG2, RPL24, MED1, RIPK2, KIF5B, SLBP, TRAF2, MAD2L2, CTCF, EXO1, BUB1, PRKCA, BCL6, GPT, SASS6, EME1, KIF15, MIS18A, SRSF5, POLD3, RBL1,
CSNK2A1, CDK5R1, CCND1, CDT1, DSCC1, CDK2AP1, CHEK1, CCNB2, PPP1CC, TACC3, MAP3K4, BMPR2, MMS19, GTPBP4, CCNG1, CCNE1, HINFP, TTK, ORC6, CDC34, FGFR1, MAPK12, AATF, ILK, CEP55,
NASP, KIT, SRPK2, CDK5, PRC1, NBN, PRIM2, PSMD1, MYO16, RMI1, TP53, PAF1, NONO, XPO1, EGFR, UBD, CDK6, PKMYT1, LATS1, INSR, TERF1, AKT1, RAF1, BRCA1, NAP1L1,
CASP3, CDKN2D, DCLRE1A, RMI2, TOPBP1, TOP1, MAPK14, PSMD2, HELLS, RAD51AP1, CENPE, YWHAZ, E2F8, CDK5R2, NPAT, FGFR2, CDK9, CPAP, ZWINT, ERBB2, MSH6, EIF2AK2, PFAS, RAD51, HDAC2,
BTK, IGF1R, ATF1, RBM14, PA2G4, CCNA2, NSD2, TUBB, EZR, AURKA, SLF1, KIF2C, TBK1, NCAPH, CUL2, ANAPC5, CASP8AP2, MCM5, LIG4, HNRNPA2B1, AURKB, CLSPN, GRHPR, STAT5A, HNRNPK,
FANCG, NCAPG2, ID4, CCNA1, LIN9, CDC25B, RFWD3, CDC23, CHEK2, DLG1, CDKN3, HAUS1, RFC5, RRM2, PPP2R5C, RPS6KC1, CDKN2C, MIS18BP1, SKA3, CCNE2, ESCO2, PIM1, CDK2, CAB39L, SFPQ,
GSK3B, MLH1, KNL1, TP53BP2, BCAT1, RASA1, SSRP1, CSK, USP1, SCYL3, DLGAP5, PTK2, TRIM28, FKBP3, ESR1, KIF11, DDX11, CUL5, TARS1, RCC2, ZAP70, MELK, CDC45, GINS4, EP300,
E2F1, CDK13, PLEKHF2, NOL8, NUP43, LMNB1, LYN, NEDD1, TPX2, MAP2K4, RFC3, MSN, PPP1CA, SET, PAK2, EIF4E, SPDL1, DDIAS, CREB1, ZWILCH, RPS6, SMC3, RBBP8, HSPA8, SYK,
SRPK1, KNTC1, SPDYA, PARP1, GINS3, RNF168, PTPN11, TTF1, STK11, PSIP1, MCM8, SOX2, ABL1, GSPT1, ROCK1, ELAVL1, GPR132, MAPKAPK5, BUB3, CREBBP, POLD1, RPA4, SUPT16H, HAUS6, POC1A,
CDCA5, PAICS, SIRT1, CCND3, CDC25A
